# mononuclear cell differentiation

Organism: Mus musculus
Source: Gene Ontology annotations
Aspect: biological process
Further genes annotated only to more specific terms: 415
Evidence codes: IEA electronic annotation

The process in which a relatively unspecialized cell acquires the specialized features of a mononuclear cell.

Genes annotated directly (1):
- Fos (Fos proto-oncogene, AP-1 transcription factor subunit): involved in, IEA

Identifier: GO:1903131
Parent terms: is a leukocyte differentiation
Child terms with annotated genes: lymphocyte differentiation (332); monocyte differentiation (18); macrophage differentiation (54); dendritic cell differentiation (44)
